Organism: Homo sapiens
Source: Enrichr library DisGeNET
Set type: genes associated with a disease
Resource: https://www.disgenet.org

Genes (109):
- PARP1 (poly(ADP-ribose) polymerase 1)
- SLC16A4 (solute carrier family 16 member 4)
- MAP1LC3A (microtubule associated protein 1 light chain 3 alpha)
- LEP (leptin)
- MTAP (methylthioadenosine phosphorylase)
- CCNE2 (cyclin E2)
- SRC (SRC proto-oncogene, non-receptor tyrosine kinase)
- GATA3 (GATA binding protein 3)
- NAT2 (N-acetyltransferase 2)
- CD24 (CD24 molecule)
- DERL1 (derlin 1)
- VGLL1 (vestigial like family member 1)
- CDKN2A (cyclin dependent kinase inhibitor 2A)
- SOX10 (SRY-box transcription factor 10)
- SOX9 (SRY-box transcription factor 9)
- KRT8 (keratin 8)
- MMP7 (matrix metallopeptidase 7)
- MIR100 (microRNA 100)
- MELK (maternal embryonic leucine zipper kinase)
- SRA1 (steroid receptor RNA activator 1)
- NTRK1 (neurotrophic receptor tyrosine kinase 1)
- SLC2A1 (solute carrier family 2 member 1)
- EGFR (epidermal growth factor receptor)
- AR (androgen receptor)
- RELA (RELA proto-oncogene, NF-kB subunit)
- NCOA1 (nuclear receptor coactivator 1)
- EGF (epidermal growth factor)
- GPD1 (glycerol-3-phosphate dehydrogenase 1)
- KLK8 (kallikrein related peptidase 8)
- DNMT1 (DNA methyltransferase 1)
- LUM (lumican)
- KRT18 (keratin 18)
- ALDH1A1 (aldehyde dehydrogenase 1 family member A1)
- GNE (glucosamine (UDP-N-acetyl)-2-epimerase/N-acetylmannosamine kinase)
- MT1A (metallothionein 1A)
- ELF5 (E74 like ETS transcription factor 5)
- IGF2R (insulin like growth factor 2 receptor)
- IL6ST (interleukin 6 cytokine family signal transducer)
- MIR20A (microRNA 20a)
- HJURP (Holliday junction recognition protein)
- BRCA3
- MIR200A (microRNA 200a)
- CPB1 (carboxypeptidase B1)
- SRARP (steroid receptor associated and regulated protein)
- MMP9 (matrix metallopeptidase 9)
- MIR18A (microRNA 18a)
- PER3 (period circadian regulator 3)
- PDLIM2 (PDZ and LIM domain 2)
- CA9 (carbonic anhydrase 9)
- DEPP1 (DEPP autophagy regulator 1)
- ERBB3 (erb-b2 receptor tyrosine kinase 3)
- CASP7 (caspase 7)
- CASC16 (cancer susceptibility 16)
- SOX2 (SRY-box transcription factor 2)
- MIR29C (microRNA 29c)
- CCL5 (C-C motif chemokine ligand 5)
- CHEK2 (checkpoint kinase 2)
- ESR1 (estrogen receptor 1)
- TOX3 (TOX high mobility group box family member 3)
- MYC (MYC proto-oncogene, bHLH transcription factor)
- ERBB2 (erb-b2 receptor tyrosine kinase 2)
- TMSB10 (thymosin beta 10)
- CCL2 (C-C motif chemokine ligand 2)
- MUC1 (mucin 1, cell surface associated)
- MIR17 (microRNA 17)
- IGF1R (insulin like growth factor 1 receptor)
- PGR (progesterone receptor)
- BCL2 (BCL2 apoptosis regulator)
- SLC16A3 (solute carrier family 16 member 3)
- ACOX1 (acyl-CoA oxidase 1)
- PIP (prolactin induced protein)
- NAT1 (N-acetyltransferase 1)
- STAT3 (signal transducer and activator of transcription 3)
- NCOA3 (nuclear receptor coactivator 3)
- MAP3K1 (mitogen-activated protein kinase kinase kinase 1)
- MIR206 (microRNA 206)
- SYP (synaptophysin)
- VIM (vimentin)
- PCNA (proliferating cell nuclear antigen)
- SPARC (secreted protein acidic and cysteine rich)
- LRPPRC (leucine rich pentatricopeptide repeat containing)
- TP53 (tumor protein p53)
- SNAI2 (snail family transcriptional repressor 2)
- MIR652 (microRNA 652)
- CDKN2C (cyclin dependent kinase inhibitor 2C)
- FOXA1 (forkhead box A1)
- FABP4 (fatty acid binding protein 4)
- BRCA1 (BRCA1 DNA repair associated)
- PTEN (phosphatase and tensin homolog)
- MIR141 (microRNA 141)
- CCNB1 (cyclin B1)
- LEPR (leptin receptor)
- PEBP1 (phosphatidylethanolamine binding protein 1)
- MIR29A (microRNA 29a)
- ZNF217 (zinc finger protein 217)
- PIK3CA (phosphatidylinositol-4,5-bisphosphate 3-kinase catalytic subunit alpha)
- FGFR1 (fibroblast growth factor receptor 1)
- LINC00472 (long independently transcribed non-coding RNA 472)
- FGFR2 (fibroblast growth factor receptor 2)
- DICER1 (dicer 1, ribonuclease III)
- CXCL8 (C-X-C motif chemokine ligand 8)
- ESPL1 (extra spindle pole bodies like 1, separase)
- AHR (aryl hydrocarbon receptor)
- KRAS (KRas proto-oncogene, GTPase)
- WNT3A (Wnt family member 3A)
- KRT5 (keratin 5)
- IDO1 (indoleamine 2,3-dioxygenase 1)
- CCND1 (cyclin D1)
- GSTP1 (glutathione S-transferase pi 1)

Set: Luminal A Breast Carcinoma
